prenyl diphosphate synthase activity
Xenopus laevis, Gene Ontology annotations

Catalysis of chain elongation of prenyl diphosphate substrates via one or more condensation reactions with isopentenyl diphosphate to generate linear polymers with defined chain lengths.

Identifier: GO:0120531
Synonyms: IPPS activity; isoprenyl pyrophosphate synthase activity
Parent terms: is a prenyltransferase activity
Child terms with annotated genes: dimethylallyltranstransferase activity (4); geranylgeranyl diphosphate synthase activity (2); (2E,6E)-farnesyl diphosphate synthase activity (4); ditrans,polycis-polyprenyl diphosphate synthase [(2E,6E)-farnesyl diphosphate specific] activity (4); all-trans-decaprenyl-diphosphate synthase activity (2)
Aspect: molecular function
Evidence codes: IEA electronic annotation

Genes annotated directly (2):
- ggps1.L (geranylgeranyl diphosphate synthase 1 L homeolog): enables, IEA
- ggps1.S (geranylgeranyl diphosphate synthase 1 S homeolog): enables, IEA

Further genes annotated to more specific terms (8):
pdss1.S, dhdds.S, dhdds.L, fdps.L, pdss1.L, nus1.S, nus1.L, fdps.S
